Therapeutic Target Database, successful target

Drugs by highest clinical status
Approved: Pralatrexate (inhibitor); MCB-3837 (inhibitor); Proguanil (inhibitor); Chlorproguanil (inhibitor); Trimetrexate (inhibitor); Ustekinumab (inhibitor); Meprobamate (inhibitor)
Phase 2: Metoprine (inhibitor); LY333531 (inhibitor)
Withdrawn from market: Aminopterin (inhibitor)
Investigative: 6,7-Diphenyl-pteridine-2,4-diamine (inhibitor); 3-Benzyl-2-ethylthio-6-nitro-quinazolin-4(3H)-one (inhibitor); 5-Phenylsulfanyl-2,4-Quinazolinediamine (inhibitor); 5-((E)-Styryl)-quinazoline-2,4-diamine (inhibitor); 2-Allylthio-3-benzyl-6-nitro-quinazolin-4(3H)-one (inhibitor); 8-(3,4-dimethoxyphenyl)-9H-purine-2,6-diamine (inhibitor); NB3178 (inhibitor); 8-(3,4-dichlorophenyl)-9H-purine-2,6-diamine (inhibitor); 8-(2,4,6-trimethoxyphenyl)-9H-purine-2,6-diamine (inhibitor); 8-(2,4,5-trimethoxyphenyl)-9H-purine-2,6-diamine (inhibitor); Edatrexate (inhibitor); Furo[2,3d]Pyrimidine Antifolate (inhibitor); 7-Methyl-7H-pyrrolo[3,2-f]quinazoline-1,3-diamine (inhibitor); Sri-9439 (inhibitor); 8-(3,4,5-trimethoxyphenyl)-9H-purine-2,6-diamine (inhibitor); N*6*-Benzyl-quinazoline-2,4,6-triamine (inhibitor); 6-Phenylaminomethyl-quinazoline-2,4-diamine (inhibitor); 5-Phenethyl-quinazoline-2,4-diamine (inhibitor); Dihydrofolic Acid (inhibitor); 8-(2,5-dimethoxyphenyl)-9H-purine-2,6-diamine (inhibitor); Bromo-WR99210 (inhibitor); 6-m-Tolyl-pteridine-2,4,7-triamine (inhibitor); 5-Formyl-6-Hydrofolic Acid (inhibitor); 3-Phenylsulfanylmethyl-quinoxaline-5,7-diamine (inhibitor); 8-Pyridin-4-yl-9H-purine-2,6-diamine (inhibitor); 5-(4-Methoxyphenoxy)-2,4-Quinazolinediamine (inhibitor); Tylophorinidine (inhibitor); Biopterin (inhibitor); 2'-Monophosphoadenosine-5'-Diphosphate (inhibitor); Sri-9662 (inhibitor); Brodimoprim-4,6-Dicarboxylate (inhibitor); 8-benzyl-9H-purine-2,6-diamine (inhibitor); NB3322 (inhibitor); GNF-PF-607 (inhibitor); 5-p-Tolylsulfanyl-quinazoline-2,4-diamine (inhibitor); 5-Chloryl-2,4,6-Quinazolinetriamine (inhibitor); GNF-PF-173 (inhibitor); 5-(2-fluorobenzyloxy)quinazoline-2,4-diamine (inhibitor); Cycloguanil (inhibitor); 8-(3,5-dimethoxyphenyl)-9H-purine-2,6-diamine (inhibitor); 2-Allylthio-6-amino-3-benzyl-quinazolin-4(3H)-one (inhibitor); 8-(2,4-dimethoxyphenyl)-9H-purine-2,6-diamine (inhibitor); 8-(2,6-Dichloro-phenyl)-9H-purine-2,6-diamine (inhibitor); 4-(2,6-diamino-9H-purin-8-yl)-2,6-dimethoxyphenol (inhibitor); 3-benzyl-2-mercapto-6-nitroquinazolin-4(3H)-one (inhibitor); 6-(2-Phenylsulfanyl-ethyl)-pteridine-2,4-diamine (inhibitor); 6-Phenylsulfanylmethyl-pteridine-2,4-diamine (inhibitor); 7H-Pyrrolo[3,2-f]quinazoline-1,3-diamine (inhibitor); 8-(2,3,4-trimethoxyphenyl)-9H-purine-2,6-diamine (inhibitor); DDATHF (inhibitor); Ro 5-4864 (inhibitor); Pergularinine (inhibitor); PREMETREXED (inhibitor); 2-(N-Morpholino)-Ethanesulfonic Acid (inhibitor); 2'-Monophosphoadenosine 5'-Diphosphoribose (inhibitor); 2-Sulfhydryl-Ethanol (inhibitor)

Function: Bifunctional enzyme. Involved in de novo dTMP biosynthesis. Key enzyme in folate metabolism. Catalyzes an essential reaction for de novo glycine and purine synthesis, DNA precursor synthesis, and for the conversion of dUMP to dTMP.
EC number: EC 3.5.1.88
Class: CH-NH donor oxidoreductase
Synonyms: PDF
Gene: PDF
Target: Polypeptide deformylase (PDF)
